# Cebpa (CCAAT/enhancer binding protein alpha) (part 5 of 9)

Organism: Mus musculus
Source: UniBind robust binding sites
Method: ChIP-seq peaks with a well-placed motif match, within 1000 bases of a transcription start site; from most of the collection's experiments

Genes with a site, most supported first, continued:
Hic2, Gm49573, ENSMUSG00000097945, Gp5, Pigx, Gm10913, Csta3, Cstdc6, Cstdc5, Gm15845, Adprh, ENSMUSG00000097576, Nectin3, G730013B05Rik, Gm26369, Tomm70a, Tbc1d23, Col8a1, Zfp654, Pou1f1, Cct8, B130034C11Rik, Map3k7cl, ENSMUSG00000116846, Chaf1b,
ENSMUSG00000116929, ENSMUSG00000088269, Gm49221, Igf2r, ENSMUSG00000089525, Tcte2, Gm49936, ENSMUSG00000117488, Rpl3l, Chtf18, Rpusd1, Rps10, ENSMUSG00000087387, Gm49804, Ilrun, Gm50050, Cyp21a1, Trim15, Or2i1, Ptchd4, Mir6976, Gm50461, Oard1, Ptprs, Txndc2,
Arhgap28, Smchd1, 4933433H22Rik, Gm50093, Zfp521, ENSMUSG00000117627, Gm23207, ENSMUSG00000097413, Pcdhgc3, Pcdhgc4, ENSMUSG00000083766, Kctd16, Gm43425, Gm50263, Gm27026, Phax, Ctxn3, ENSMUSG00000118163, Me2, ENSMUSG00000076229, ENSMUSG00000117754, ENSMUSG00000117767, ENSMUSG00000118244, Hsbp1l1, Mrpl21,
Ighmbp2, Gm48683, Rhod, Slc29a2, Vps51, Gpr137, Bad, Slc22a27, Snord22, Gm23246, Gm22680, ENSMUSG00000024658, Gm5692, Pfpl, Glyat, Mir496b, Trpm6, Aldh1a7, A1cf, ENSMUSG00000114443, Gm50147, Cyp2c50, Zfyve27, Mir5114, Gm50339,
Gm13391, Gata3, Sfmbt2, Zmynd19, Gm13385, Urm1, Cstad, ENSMUSG00000090157, Mir3154, Gm37169, ENSMUSG00000089596, Qtman, Galnt13, Fap, Gm13593, Klhl41, Gm13746, Mtx2, ENSMUSG00000082152, Cyct, Or5d16, Or4c10, Agbl2, Mtch2, ENSMUSG00000083009,
ENSMUSG00000085110, Pin1rt1, Ccdc32, Gm14137, Pla2g4e, ENSMUSG00000087555, Pdia3, Catsper2, Astl, Ebf4, Vps16, Cdc25b, Ankef1, Abhd12, Gm14159, Mcts2, Sack1d, ENSMUSG00000105205, Cables2, Pcmtd2, Mrps28, A930001A20Rik, Ythdf3, Anxa5, 1810062G17Rik,
Gm37854, Gm20750, ENSMUSG00000088570, Gm37715, ENSMUSG00000103620, Gm42476, Trim2, Gatb, ENSMUSG00000085527, Slc25a44, Gatad2b, S100a3, Gm42664, Pde5a, Arln, 4933405D12Rik, Arsj, ENSMUSG00000105233, ENSMUSG00000105116, Gm42525, Gm43355, Gm43072, Slc39a8, ENSMUSG00000105325, ENSMUSG00000105959,
ENSMUSG00000105407, Ankrd13c, Ndufaf6, 1700123M08Rik, Zcchc7, ENSMUSG00000084404, Orm3, Tle1, C630043F03Rik, Ifna5, ENSMUSG00000048747, Itgb3bp, Lepr, Czib, Spata6, Pdzk1ip1, Cyp4a14, ENSMUSG00000028700, Atp6v0b, Tie1, 2610528J11Rik, Zfp691, Clspn, Khdrbs1, ENSMUSG00000085517,
Snord85, Sfn, Stpg1, Il22ra1, Lypla2, Epha8, Zbtb40, Micos10, 2510039O18Rik, Mtor, Srm, Gm13065, Pank4, Gm10563, ENSMUSG00000104656, Phtf2, Tmem60, Gsap, Lrrc17, Xrcc2, ENSMUSG00000106229, Ywhah, Gm43457, Htt, Afap1,
Stim2, Gm42733, Gm6116, Exoc1, Ugt2b34, G3bp2, ENSMUSG00000089809, 5430416N02Rik, ENSMUSG00000098711, ENSMUSG00000098793, Evi5, Chfr, C130026L21Rik, Tmem119, Ssh1, Tchp, Spring1, Rnft2, Erp29, A930024E05Rik, Gm43413, Diablo, Cdk2ap1, ENSMUSG00000104932, Gm10382,
Dhx37, Gm43752, Tmem120a, Pilrb2, Zfp316, BC030343, Mir7039, Gpr12, Hmgb1, Stard13, 4930528H21Rik, 1700019G24Rik, Gm43029, Zc3hc1, Gm5111, Gm45021, Gimap9, Gm7932, ENSMUSG00000107943, Gm28308, Jazf1, Ggct, BB365896, Gm45060, Igkv15-101,
Immt, Gm44771, Dnah6, Loxl3, Dok1, Gm43999, 4930590J08Rik, ENSMUSG00000084157, Gm22591, Sec13, Wnk1, Cops7a, Gm44420, Gm15987, ENSMUSG00000098359, ENSMUSG00000080921, Pyroxd1, Zfp78, Zfp128, Slc27a5, Sult2a5, Sult2a-ps3, Dmwd, Gm45225, Pold1,
ENSMUSG00000110416, Gm44616, ENSMUSG00000094304, ENSMUSG00000109342, Gm44888, A530021J07Rik, Fah, Dlg2, Omp, Acer3, Lrrc32, Mir3102, Gm45312, Or52s1, Parva, ENSMUSG00000085945, ENSMUSG00000106046, Gm18780, Gm44740, ENSMUSG00000045928, Bola2, Slx1b, Bag3, Oat, Irf7,
Pidd1, Gm45416, ENSMUSG00000076944, Gm14376, Gas6, Gm16725, Gtf2e2, ENSMUSG00000110178, Mfhas1, 5430403N17Rik, G630064G18Rik, Snx25, Slc25a4, 1700125H03Rik, Gm45546, Mcm5, Gm45332, Gm31036, Tmem208, Fbxl9, Nrn1l, Mtss2, Gm37497, A530010L16Rik, Rpl13,
Spire2, Tubb3, Abcb10, Sesn3, Anln, Gm37474, Msantd2, Mir100hg, ENSMUSG00000111462, Pou2f3, A030010E16Rik, Npat, Arih1, Itga11, Gm24526, Aph1b, Anxa2, Zfp280d, Gm27253, Bcl2a1a, Gm38091, Zic4, Plscr2, B430319G15Rik, ENSMUSG00000046995,
Msl2, Rpl29, Usp4, Myl3, ENSMUSG00000098345, Bcl2a1c, Rpl14, Gm17157, Mir5617, Timp1, Ndufa1, Gm16383, ENSMUSG00000082005, Gm14705, F8a, Ccnq-ps1, Tafazzin, Dnase1l1, Gm14764, Mageb18, Pja1, Awat2, Gm14848, Brwd3, 2810403D21Rik,
Rnf128, ENSMUSG00000081568, Ubqln2, Reps2, Ap1s2, Gm37277, ENSMUSG00000101227, Dst, Mir6897, Kansl3, Gm29670, Sgo2a, Gm28902, Stk11ip, Ap1s3, Cul3, ENSMUSG00000101328, Agxt, Gm7889, Mir3473f, ENSMUSG00000100078, Il20, Gm38140, Ppp1r12b, Ipo9,
ENSMUSG00000104509, Cfhr4, ENSMUSG00000077516, Gm29282, Gm38126, ENSMUSG00000066752, ENSMUSG00000103400, B4galt3, Ufc1, Slamf7, Pigm, Sdccag8, Cep170, ENSMUSG00000103636, Enah, Kcnk2, Gm38036, Gm37027, Cr1l, Gm46188, LOC139637970, Stx7, Enpp1, Epb41l2, Gm47693,
Wasf1, Gm16546, ENSMUSG00000111368, 1700027J07Rik, Gm47392, Rps19-ps10, Cep85l, Asf1a, Tbc1d32, Gcc2, Hk1, Dnajc12, Gm7530, ENSMUSG00000112619, Gm29774, Pfkl, Tpgs1, Fstl3, Sbno2, Mknk2, Dot1l, Mfsd12, Tdg, ENSMUSG00000111514, Fhl4,
Tmem263, 1810014B01Rik, Utp20, Gm47156, Ntn4, Socs2, ENSMUSG00000111981, Lin7a, Osbpl8, Gm38141, Lrig3, Gm30539, Tsfm, ENSMUSG00000111947, Drg1, Nf2, Ap1b1, Nudcd3, A730071L15Rik, ENSMUSG00000085803, Gm12055, ENSMUSG00000092626, Acyp2, Fgf18, Rnf145,
Gm37312, ENSMUSG00000076031, Gm12200, N4bp3, Gemin5, Guk1, Snap47, Jmjd4, Rps13-ps5, Mir744, Sat2, Mpdu1, Mir1934, Dlg4, Gm12317, Rps12-ps19, Timm22, Unc119, Rnf135, Gm11429, Ints2, Msi2, Gm11494, Gm11521, Gm11537,
Pnpo, Pcgf2, Rab5c, Naglu, Cntd1, Mpp3, Prkar1a, Dnai2, Tsen54, Prcd, Foxk2, Gm48774, Gm29968, Gm31508, Pik3cg, ENSMUSG00000091007, Gm47012, 1810007C17Rik, Arhgap5, Slc25a21, Prps1l3, Prpf39, Arf6, Gm33929, Snapc1,
Gm8557, Eml5, Ccdc88c, Rin3, Bdkrb2, Mark3, ENSMUSG00000105757, Gm48620, Akr1c19, Gm48783, Gli3, 9330199G10Rik, Serpinb9g, 1110046J04Rik, 4930529N20Rik, ENSMUSG00000114247, Hivep1, Sirt5, Gadd45g, Diras2, Auh, Hk3, B4galt7, Caml, Gm47123,
Krabd5, 4930525G20Rik, ENSMUSG00000114836, A830009L08Rik, Fam151b, Btf3, Gm9828, ENSMUSG00000097828, Naip2, Naip5, Erbin, Sgtb, Gm48684, Gm48876, Gm48879, ENSMUSG00000114659, Gm47464, Tcstv4, ENSMUSG00000089785, Gm48595, Gm48320, Gm48321, Gm4939, Saysd1, Gm48005,
ENSMUSG00000057606, Shld2, Gm49145, Gm49134, Rnase11, Rnase6, Ear6, Supt16, ENSMUSG00000097533, Snord8, Parp4, Cpap, Fam124a, Dock5, Bin3, Dgkh, ENSMUSG00000093684, Gm34643, Gm48971, Cldn10, Ipo5, Lifr, Wdr70, Agxt2, Gm5144,
Rnf19a, Gm49282, ENSMUSG00000115249, Gm49090, ENSMUSG00000115587, ENSMUSG00000115563, Gm49257, Col22a1, Sharpin, Maf1, C030006K11Rik, Zfp647, Gm49411, Gm10865, Rpl3, ENSMUSG00000105167, Rnu12, Chkb, ENSMUSG00000079242, Gm44502, Ddn, Letmd1, ENSMUSG00000097827, Krt8, Gm10337,
ENSMUSG00000102297, Socs1, Snn, Ntan1, ENSMUSG00000099314, Top3b, Dgcr6, 2510002D24Rik, Gm28539, Parl, Dvl3, ENSMUSG00000088862, Gm26834, Nrros, Lmln, Parp9, Dtx3l, Stfa2l1, ENSMUSG00000079595, Lrrc58, ENSMUSG00000097876, Stx19, Gm9584, Gm22797, Btg3,
Gm49570, ENSMUSG00000083226, 1700029J03Rik, Gm49961, ENSMUSG00000097768, Gm49617, Gm49643, Gm7043, Pde10a, Slc22a3, Tnfrsf12a, Abca3, Pgap6, Dusp1, Mir7214, ENSMUSG00000117007, ENSMUSG00000117786, Pknox1, Wiz, ENSMUSG00000084600, Rab11b, ENSMUSG00000090952, Rps28, Atf6b, 2410137M14Rik,
Or1o3, Crisp1, Zfp318, Gm5093, Dazl, ENSMUSG00000102212, Ubxn6, Mtcl1, Gm49937, Ptprm, Gpatch11, Gm24492, ENSMUSG00000096415, Usp14, Gm29199, Gm50063, Ss18, Kctd1, Dsc2, Gm50265, Mzb1, C330008A17Rik, Gm10544, Rbm27, Gm4013,
Arl14epl, Gm50439, Mir122, Gm9926, Cep192, 4930549G23Rik, Cfap53, Lipg, ENSMUSG00000118294, Adnp2, Sall3, Gm27239, Gm30889, Rce1, Gm16538, Sac3d1, Arl2, Mir192, Mir194-2, Fkbp2, Tmem223, Zbtb3, Tut1, Gm50205, Vwce,
Ms4a1, Gm8369, Zfp91, Gm44505, Gm50342, Slc16a12, Pcgf5, Cyp2c55, ENSMUSG00000093303, Cyp2c40, Frat1, Casp7, ENSMUSG00000043623, Fam204a, Fam171a1, Gm37340, Gm37437, Arhgap21, Il36g, Psd4, Mrpl41, Lrrc26, Grin1os, Rexo4, Exosc2,
Gm25338, Tbr1, Gm13595, Atf2, Nfe2l2, E030042O20Rik, Agps, 4930440I19Rik, Ssrp1, Aplnr, Gm13874, Mettl15, Gm14091, Dnajc17, Zfyve19, Chp1, Rpap1, Snord3b-ps2, Ell3, Spg11, ENSMUSG00000081219, Sqor, Stard7, Mrps5, Spef1,
Gm14281, 5330413P13Rik, ENSMUSG00000081243, ENSMUSG00000085640, Gm11763, Naa20, Nsfl1c, Zcchc3, Tpx2, Snta1, Cep250, Nfs1, Romo1, Oser1, Snx21, ENSMUSG00000087648, Ppdpf, ENSMUSG00000083397, Chmp4c, Gm38151, Cyp7b1, Gm43671, Gm37024, Usp13, Mir7009,
Naa15, Gm38252, P2ry13, Ptx3, Il12a, Platr10, Gm37892, Gm16000, ENSMUSG00000087902, Rusc1, Mtmr11, Hsd3b6, Tspan2, Gm43387, Gm43065, Gclm, Gm43006, ENSMUSG00000106439, Gm16559, Syde2, Gm25627, Prkacb, 8430436N08Rik, Gm11823, ENSMUSG00000107859,
Tzmp1, ENSMUSG00000094959, Mir5123, Clta, Trmt10b, Dcaf10, Col15a1, Mir1958, ENSMUSG00000085020, ENSMUSG00000085654, Zkscan16, Dnajc25, ENSMUSG00000092345, ENSMUSG00000086139, Psip1, Cdkn2a, ENSMUSG00000087517, Gm12852, Ube2u, Gm12731, Ttc22, Cpt2, ENSMUSG00000087807, Scmh1, Exo5,
Pabpc4, Txlna, Laptm5, Phactr4, ENSMUSG00000098693, ENSMUSG00000085002, ENSMUSG00000083678, Usp48, Ddost, ENSMUSG00000093180, Ube4b, Gm13071, Slc25a33, Errfi1, 1700045H11Rik, Gm23405, Gm37141, Hes2, Vwa1, Ankrd65, ENSMUSG00000098638, Dvl1, Sema3a, Cacna2d1, ENSMUSG00000106269,
Nos3, Cgref1, Gm22847, Zbtb49, Lyar, Gm42966, Sepsecs, ENSMUSG00000077696, Slc30a9, Srp72, ENSMUSG00000107232, Mkrn1-ps1, Gm43086, Gm43147, Gm33100, Hnrnpd, ENSMUSG00000088742, Gbp10, Pigg, Gm43081, Lrcol1, Mir7026, Dao, ENSMUSG00000086054, Hnf1aos2,
Dynll1, Ift81, Gm43412, Bcl7a, ENSMUSG00000087336, Tpst1, Gm6598, ENSMUSG00000072573, ENSMUSG00000106913, Fbxo24, ENSMUSG00000106435, Zfp157, Iqce, Gm43378, Zfp12, Foxp2, Gm43924, Tes, Cav2, Lsm8, ENSMUSG00000106874, Opn1sw, Mir96, Mir183, Mir29b-1,
Mir29a, Akr1b8, Gm43748, Trim24, Zyx, Gm44284, Ezh2, Hoxa10, Avl9, Igkv4-58, Atoh8, Gm38114, Slc4a5, ENSMUSG00000040078, Gm44089, Hdac11, Xpc, Lsm3, Frmd4b, ENSMUSG00000094510, ENSMUSG00000107751, Rad18, Brpf1, Gm44280, Dcp1b,
Gm44124, Mug7-ps, Foxj2, Tspan9, Rhno1, Gm26160, Gm44238, St8sia1, ENSMUSG00000085658, Ergic2, Oscar, Gm20715, ENSMUSG00000110243, Sult2a2, Gpr4, Gm45167, Gm15465, Phldb3, ENSMUSG00000108579, Cyp2a4, Gm42375, Cyp2g1, Shkbp1, Zfp626, Pdcd2l,
Zfp939, ENSMUSG00000046372, Zfp715, Siglece, Kash5, Grwd1, ENSMUSG00000110020, Gm45085, Cyfip1, Gm23042, Mef2a, ENSMUSG00000089453, Anpep, 3110040N11Rik, Gm45016, Thrsp, Gm33882, Relt, Stard10, Gm9064, Far1, Arl6ip1, Pdilt, Acsm1, Plk1,
ENSMUSG00000086942, Katnip, Gtf3c1, Phkg2, Gm28198, Fus, ENSMUSG00000093032, Or2j6, Tgfbr3l, Gm44714, Cars2, Arhgef7, Gm15353, Mcph1, Gm15346, Msr1, Pdgfrl, Gm15878, ENSMUSG00000109930, Gatad2a, Ell, Ifi30, ENSMUSG00000110575, Klf2, Rpgrip1l,
Fto, Cog8, Nip7, Zfhx3, Clec18a, Klhdc4, Acta1, Gm45856, Exoc8, ENSMUSG00000110498, Casp12, Mir5618, Taf1d, Slc36a4, Or7e176, Icam5, Pde4a, Carm1, Acp5, Gm16164, Ubash3b, 4930546K05Rik, Gm47345, Thy1, Dlat,
Gm6980, Uchl4, ENSMUSG00000086399, ENSMUSG00000097211, Gm27255, ENSMUSG00000095555, Leo1, Hmgcll1, Gm26903, Gsta5, Gm47501, Gm35262, ENSMUSG00000111827, Bcl2a1b, Gm29094, Pcolce2, Gm16127, Tfdp2, Gm3081, Gm28111, Gm9917, Gnai2, 4930520O04Rik, Tgfbr2, Acaa1b,
Gm49427, Gm47111, Exosc7, Zdhhc3, Slc35a2, Atp6ap2, Rp2, Cfp, Apln, Zfp280c, Cd40lg, Heph, Hsf3, ENSMUSG00000085314, Gm14902, Gm22472, Nono, Phka1, ENSMUSG00000082383, Rlim, Cstf2, Map7d2, Rbbp7, Vegfd, Gm1720,
Arfgef1, Xkr9, Fam135a, Gm37580, Cox5b, Gm38135, Creg2, Slc67a2, Mrps9, Ecrg4, Gm37242, 1700066M21Rik, 4930558J18Rik, Aox2, Plekhm3, Cryge, ENSMUSG00000100562, ENSMUSG00000067106, Sp140l1, Gm5832, Erfe, Serpinb5, Gm27184, Tmem185b, ENSMUSG00000101386,
Yod1, Gm1627, Gm28883, Camsap2, ENSMUSG00000104118, Ptprc, Gm6550, Gm37328, Gm38329, Mir199a-2, Dnm3os, Gm37644, Gm29500, Mir6347, Atp1a2, Ifi207, Or6k14, Tlr5, Mia3, Kctd3, Gm32250, Lrp11, Stxbp5, Rpl32l, Tcf21,
Rps12, Gm15271, Rnf217, Gm47704, Gm47485, Gm18252, Gm31378, Gm47473, F930017D23Rik, Dcbld1, Smpdl3a, Pla2g12b, ENSMUSG00000112058, Ccdc6, Rab36, ENSMUSG00000112789, Gm22871, Gm22394, ENSMUSG00000112662, Atp8b3, Snord37, ENSMUSG00000053603, Abtb3, ENSMUSG00000099307, Gm48126,
Gm47599, Eea1, Dcn, Gm48884, Ccdc59, Mettl25, ENSMUSG00000112430, Kcnc2, Mdm2, Arhgef25, Timeless, Gm17201, Gm31793, Morc2a, Osbp2, ENSMUSG00000118486, Fignl1, Egfr, Gm12016, Spred2, ENSMUSG00000093168, Sptbn1, Ebf1, Gm37695, Gm12159,
Nipal4, Col23a1, Skp1, ENSMUSG00000081098, Hand1, Or5af1, Rai1, Shmt1, Arhgef15, Snord118, Mgl2, Atp2a3, Srr, Smg6, Slc43a2, ENSMUSG00000109715, Dhrs13, Dhrs13os, Wsb1, Tmem98, Slfn9, ENSMUSG00000085972, Cox11, Slc35b1, Gm29477,
B4galnt2, Hoxb9, Lasp1, Wipf2, Krt10, ENSMUSG00000091478, Gm52986, Myl4, Gm11640, Dcaf7, Snord104, Gm22711, ENSMUSG00000105884, Nat9, Caskin2, Acox1, Ten1, St6galnac2, Card14, Bahcc1, Gm12589, Gm45925, ENSMUSG00000112694, 1700022H16Rik, Rdh14,
Slc66a3, Atp6v1c2, ENSMUSG00000113093, Sntg2, Prkar2b, Gm47937, 3110039M20Rik, Sec23a, Klhl28, ENSMUSG00000052673, F730035M05Rik, Daam1, Mnat1, Gm48653, Susd6, Map3k9, ENSMUSG00000113303, Papln, Gm17193, Vipas39, 3300002A11Rik, Gm47166, ENSMUSG00000021101, Bdkrb1, B830012L14Rik,
Mir203, Kif26a, Cep170b, Ighj1, Ighd4-1, Ighv14-4, Ighv1-49, ENSMUSG00000094087, ENSMUSG00000099299, ENSMUSG00000096020, Gm47813, Dip2c, Lyst, Inhba, Slc17a3, Gm47065, Slc22a23, Gm48629, Gm48706, 4930579J19Rik, ENSMUSG00000114585, Gm23104, Nhlrc1, A330033J07Rik, ENSMUSG00000097375,
Gm37238, Gm26651, ENSMUSG00000065771, Gm48488, Gm5084, Gm48500, Fancc, Zfp455, ENSMUSG00000113909, ENSMUSG00000114401, Lysmd3, Snord138, Vcan, Serinc5, Gm30551, Nt5el, Dimt1, Gm47336, Thrb, Gng2, Gm48004, Gm18760, Itih3, Fam25a, Ear-ps10,
ENSMUSG00000115828, Rnase2b, Ang2, Gm49076, Trav4-4-dv10, Traj51, Dhrs1, Nop9, Cbln3, Khnyn, Pspc1, ENSMUSG00000090881, 1700109G14Rik, Ebpl, Dpysl2, Gm5464, Hr, Fhip2b, Gm49009, Gm4775, Sox21, Dnajc3, ENSMUSG00000115408, Dock9, Rai14,
4930556M19Rik, Mir3964, Gm32618, Cthrc1, 4930548G14Rik, ENSMUSG00000115477, Hhla1, Dennd3, Pycr3, ENSMUSG00000092920, Apol6, Gm49410, ENSMUSG00000116287, ENSMUSG00000092494, Tmem184b, A430088P11Rik, Slc25a17, Gm49421, ENSMUSG00000093831, Pim3, Prickle1, Gm49437, ENSMUSG00000116506, Troap, Gm34284,
Gm25999, Gm49458, ENSMUSG00000106412, Hoxc13, Rpl39l, Abcc1, Gm49536, Mapk1, Lztr1, Gm16863, Tmem41a, Gm15651, Umps, ENSMUSG00000096627, Fbxo40, Igsf11, Gm17928, Gm15640, Retnlg, Gm18694, Gm29686, Senp7, St3gal6, ENSMUSG00000102562, Rwdd2b,
Hunk, Ripk4, Arid1b, Serac1, Gtf2h5, Tulp4, T2, Zfp820, Gm49935, Meiob, Jpt2, Gm20468, Gm49793, ENSMUSG00000117171, Gm23887, Tff1, ENSMUSG00000093323, Marchf2, Ndufa7, Tapbp, Gm19412, Gm50037, Gpsm3, Tnf, Gm20442,
Atat1, Aars2, Rsph9, Polr1c, Yipf3, Tbc1d5, Chaf1a, Plin5, Gpr108, Efna5, 4930583I09Rik, Tmem232, Gm49944, Gm9320, Gm49880, Gm31235, ENSMUSG00000117394, ENSMUSG00000117415, Dhx57, Morn2, Epas1, ENSMUSG00000117395, Gm7523, Gm7527, ENSMUSG00000092816,
Esco1, Gm53018, Snhg4, ENSMUSG00000099024, Gm54728, Dcp2, ENSMUSG00000118153, Bvht, Gm26972, Gm22567, Gm50246, Ccbe1, Gm15958, Gnal, ENSMUSG00000088659, Nfatc1, Mbp, ENSMUSG00000117888, B4gat1, ENSMUSG00000051133, Drap1, Znhit2, Stip1, Mta2, ENSMUSG00000117700,
Gm50276, Ptar1, ENSMUSG00000117720, Brd10, Gm50373, ENSMUSG00000087783, Plce1, Hells, Cyp2c29, Pik3ap1, Kcnip2, Mir146b, 1700001K23Rik, ENSMUSG00000118099, Rab11fip2, Zfp950, Prpf18, ENSMUSG00000083407, ENSMUSG00000025783, Gm13375, Gpsm1, ENSMUSG00000082951, Rapgef1, BC005624, Usp20,
Ass1, Pomt1, Mir199b, Garnl3, Gm43128, Gm44291, Mmadhc, Gm13483, Gm13488, ENSMUSG00000088340, Gm38236, Myo3b, Gm13631, Or5m3b, Or5i1, ENSMUSG00000091037, Lrp4, Mir129-2, Mir129b, Api5, Lrrc4c, Depdc7, Gm13924, Bdnf, Or4f6,
Gm13981, Mir674, Srp14, ENSMUSG00000081416, Ubr1, Hypk, Duoxa1, Cds2, AU019990, Gm14210, Snord17, Gm14092, ENSMUSG00000086407, 6820408C15Rik, Gm15557, Sla2, D630003M21Rik, Actr5, Wfdc16, Zfp335, Zfp335os, 1700028P15Rik, Gnasas1, ENSMUSG00000098342, ENSMUSG00000098535,
Ca2, Sirpb1a, Nceh1, Atp11b, 2400006E01Rik, Cog6, Mab21l1, Gm43730, B430305J03Rik, Mir15b, Mir16-2, Gm37685, Gm38241, Syt11, Thbs3, Gm24608, Mir7669, Jtb, S100a16, Celf3, Ca14, Sf3b4, ENSMUSG00000097204, Tent5c, Tspan2os,
Sike1, Olfml3, Rsbn1, Gm43585, Gm43097, Sass6, Slc35a3, Rwdd3, F3, Gm43287, Gm43010, Papss1, ENSMUSG00000065906, Metap1, Clca2, Odf2l, Gm42949, Zzz3, Gm38139, ENSMUSG00000085027, Gm11847, ENSMUSG00000084190, ENSMUSG00000078772, ENSMUSG00000046219, Gm11916,
Akirin2, Gm12366, Dcaf12, Slc25a51, Ncbp1, Cavin4, Gm12511, Gm12506, ENSMUSG00000073843, Mup6, Mup-ps20, Col27a1, Gm11212, Tnfsf8, Gm11751, ENSMUSG00000086413, Gm12608, ENSMUSG00000083377, Gm24203, Gm12681, Gm12801, Ttc4, Cyb5rl, Lrp8, Foxe3,
Cyp4b1-ps2, Gm8439, Gm12939, Srsf4, Dnajc8, Ppp1r8, Cd52, Clic4, 1700037C06Rik, Gm13001, ENSMUSG00000085823, 4930515B02Rik, Gm13053, Mir7021, Fbxo6, Dffb, Cep104, Tmem240, 1500002C15Rik, Aurkaip1, Tnfrsf4, AW011738, ENSMUSG00000093279, ENSMUSG00000093159, Cdk14,
Gm43478, Rundc3b, ENSMUSG00000096936, Cdhr17, Gnat3, Nsd2, Hgfac, Trmt44, Gm24878, Klb, Gm43323, Nipal1, Ugt2b35, Gm31230, Gm6366, ENSMUSG00000088075, Naaa, Prkg2, Lrrc8c, ENSMUSG00000060730, Gm43119, Svop, Cit, Tctn1, Fam216a,
Gpn3, Kctd7, Gm43186, Castor2, Gm15627, Ncf1, Gm38082, Pcolce, Gm36266, Cnpy4, Taf6, Mad1l1, Ap5z1, Ocm, 2210417A02Rik, Pon1, Dlx5, Wasl, LOC118567373, Smo, Gm24536, Gm13725, Hottip, ENSMUSG00000099173, ENSMUSG00000099229,
Vmn1r21, ENSMUSG00000085689, M1ap, D6Ertd527e, Cnbp, ENSMUSG00000107798, ENSMUSG00000107432, Gm44207, Iqsec1, Or13a1, Gm6227, Pex26, Dppa3, Ntf3, Cracr2a, Gm44009, ENSMUSG00000107800, Clec2i, Clec7a, Klrc2, Apold1, Slco1a6, Gm15499, Tm7sf3, Mir935,
Leng8, D030047H15Rik, ENSMUSG00000108761, Sult2a1, Ppp5c, Gemin7, Kcnn4, Cd177, Mir7048, ENSMUSG00000086868, Dll3, 2200002D01Rik, Zfp975, Nkg7, Kcna7, Gm45442, Sergef, ENSMUSG00000077191, Gm38393, Snrpn, Snurf, Gm34664, AU020206, BC048679, Mesd,
Gm49493, Prss23, Kctd14, Capn5, Or2at4, Rhog, Stim1, ENSMUSG00000083967, Or51q1, Gm45614, Gm44549, 1700025J12Rik, 4933432K03Rik, Ndufab1, Sgf29, 2510046G10Rik, Gm23445, Cdipt, Cox6a2, Plekha1, ENSMUSG00000086108, Adam12, Fuom, Or12j3, Ifitm3,
Igf2os, LTO1, Bc1, Rps23rg1, ENSMUSG00000108941, ENSMUSG00000110245, Gm18991, Arhgef10, Tpte, Mir710, Yjefn3, Smim7, Large1, Rbmxl1, ENSMUSG00000094594, Podnl1, Polr2c, Gm45892, Gm45712, Gm20694, Zdhhc7, Irf8, ENSMUSG00000077421, ENSMUSG00000110631, Mmp7,
Gm47559, 1700012B09Rik, S1pr2, Gm48478, Prdm10, Gm37192, Gm47775, ENSMUSG00000111059, ENSMUSG00000111511, Gm30373, Gm47255, ENSMUSG00000110972, Cbl, Hinfp, Gm47596, Zpr1, Nxpe4, Gm25558, Arhgap20, Sh2d7, Ireb2, Scaper, Gm34424, ENSMUSG00000088743, Ints14,
Gm17749, ENSMUSG00000074232, Sack1b, ENSMUSG00000065037, Gsta4, Gsta2, Gm47430, ENSMUSG00000111757, Tpbg, Zfp949, ENSMUSG00000101001, Gm28979, Mrpl3, 6430571L13Rik, Rbm5, Cdc25a, Cspg5, Rtp3, ENSMUSG00000089718, Ccr4, ENSMUSG00000111564, Gm16295, Gm2415, Oxsr1, Exog,
ENSMUSG00000111498, Gm47128, Lars2, Pim2, Chst7, ENSMUSG00000083290, Gria3, Etd, AW822252, Mcf2, Slitrk2, ENSMUSG00000109459, Gm9051, Rtl5, 5530601H04Rik, P2ry10b, ENSMUSG00000065719, Maged2, Wnk3, Gm7158, Gm15185, Bclaf3, Gm15246, ENSMUSG00000097797, Sgk3,
Snord87, Snhg6, Rpl7, Mir206, Lincmd1, Lgsn, Gm38033, ENSMUSG00000095944, ENSMUSG00000089767, ENSMUSG00000102676, Gm29157, ENSMUSG00000100764, Gm3489, Col3a1, ENSMUSG00000105211, Gm37863, Kctd18, ENSMUSG00000089822, Flacc1, Gm15464, ENSMUSG00000103215, ENSMUSG00000100437, Ccnyl1, ENSMUSG00000073656, Gm29113,
Ttll4, Chpf, Tmem198, Nmur1, Gm37152, Sag, Gm15368, Arl4c, Gm28199, Ube2f, Or6b3, Sned1, Ing5, St8sia4, Gm17973, Acmsd, Dars1, Cxcr4, Slc45a3, Zbed6, Zc3h11a, Ddx59, 9230116N13Rik, ENSMUSG00000096432, ENSMUSG00000096851,
Rnf2, ENSMUSG00000079138, C230024C17Rik, Gm29291, Ccdc181, Dpt, Ildr2, Gm37502, ENSMUSG00000096547, Ifi206, Gm7871, Gm37706, Gm24919, Gm5533, Gm8197, Taf1a, Gm38268, ENSMUSG00000097845, 1700034H15Rik, Plxna2, Myct1, Gm24726, Gm48281, Epm2a, Gm23044,
Gm48068, Mtfr2, ENSMUSG00000111227, Gm29323, Tbpl1, ENSMUSG00000112371, Gm47830, Gm36908, Gm9767, Gm48159, Gm47844, ENSMUSG00000111358, Mettl24, Crybg1, Ascc3, ENSMUSG00000093406, Slc29a3, Sgpl1, Hk1os, Zfp365, Specc1l, Chchd10, Gm867, Vpreb3, 2610028H24Rik,
Trappc10, Plpp2, Med16, ENSMUSG00000095023, Gm15124, Gm15123, Tmprss9, Mir5615-2, Mir5615-1, Gipc3, Dohh, Sirt6, ENSMUSG00000111487, Tcp11l2, ENSMUSG00000111609, Gm47362, Gm47363, Gm15990, Gm5174, Anks1b, ENSMUSG00000098526, Ccdc38, Gm47671, Gm33543, Gm36997,
Krr1, Gm47522, ENSMUSG00000112470, Dyrk2, 1700021G15Rik, Patz1, Tug1, Rnf215, Tbc1d10a, Osm, Hus1, Sun3, ENSMUSG00000073145, Vstm2a, ENSMUSG00000103828, Gm37439, Gm12045, B3gnt2, Papolg, ENSMUSG00000084769, Prorsd1, ENSMUSG00000085165, Cpeb4, Gm12108, Il12b,
Btnl9, Or2y1b, Cnot6, D930048N14Rik, Leap2, Il4, Gm24198, Trim16, Glp2r, Stx8, Aurkb, Shpk, Rpa1, Smyd4, Mir3971, C030013C21Rik, ENSMUSG00000109297, Mmp28, Aatf, Med13, ENSMUSG00000088184, Coil, Trim25, Mrpl27, Eme1,
Phb1, Abi3, Gngt2, Hoxb13, Gm12348, Ghdc, ENSMUSG00000092762, ENSMUSG00000085594, Rundc3a, Map3k14, ENSMUSG00000078635, Arhgap27, ENSMUSG00000082706, Bptf, Cd300e, Prpsap1, Sphkos, Mxra7, Tmc8, Pcyt2, Sirt7, Mir6936, Gm48511, 1110002L01Rik, Gm48898,
5033421B08Rik, Gm22748, Gm16267, Arl4a, Arl4aos, Gm36971, Gm35135, ENSMUSG00000113467, Gm22973, Cdkl1, ENSMUSG00000020992, ENSMUSG00000089153, Gm47526, Fut8, Mir3067, Rnf113a2, Psmc1, Gm25203, Itpk1, Ppp4r4, Serpina10, Serpina3b, Serpina3i, Setd3, 4930595D18Rik,
Klc1, Ppp1r13b, Siva1, Crip1, Ighj2, ENSMUSG00000095200, ENSMUSG00000102502, ENSMUSG00000102528, Gm7019, ENSMUSG00000106420, Vipr2, Sp8, Akr1c12, Gm47514, Cdk13, ENSMUSG00000113688, Vps41, Or2b28, Or2b6, Zfp184, Gm11280, Gm11290, H2bc12, H2ac12, Vmn1r192,
Gm11365, ENSMUSG00000087220, ENSMUSG00000086144, Gm6093, Gm47916, Serpinb6a, Ripk1, Gm48703, ENSMUSG00000114746, Gm47732, ENSMUSG00000114638, Ofcc1, Ninj1, Card19, 4930518P08Rik, Drd1, Fgfr4, Fbxl21, Gm47360, Gas1, ENSMUSG00000114452, ENSMUSG00000096098, Slc35d2, ENSMUSG00000052909, Rfesd,
Gpr150, Atp5c1-ps, Nr2f1, Gm49223, Bhmt, Gm48730, Lncenc1, Arhgef28, ENSMUSG00000114689, Ptcd2, Mrps27, Smn1, 1700006H21Rik, Ercc8, Ndufaf2, ENSMUSG00000114775, Ankrd55, Ccno, Fam107a, Ube2e1, Kcnk5, Arf4, ENSMUSG00000090861, Gm47414, Cacna1d,
Glt8d1, Spcs1, 3425401B19Rik, 4930503F20Rik, Rgr, Trav13-5, Traj27, Tm9sf1, Gzme, Gm48453, Phf11b, Gm37820, Mtmr9, Kif13b, 9930012K11Rik, Xpo7, Dok2, Nudt15, 4930431P22Rik, Gm48955, ENSMUSG00000088802, Pcca, Gm22031, Oxct1, ENSMUSG00000114998,
Gm38282, C1qtnf3, Trio, Gm26416, Gm49296, Sema5a, Snhg18, Erich5, Gm49195, Gm49077, Gm49097, Zfpm2, Csmd3, Pvt1, ENSMUSG00000098998, Gm17140, Ly6a2, 9030619P08Rik, Tssk5, Mb, Ift27, Gm49694, Il2rb, Polr2f, 1700088E04Rik,
Ddx17, Mir5113, Gm49444, Ndufb11b, Cenpm, ENSMUSG00000075517, Cyb5r3, Rtl6, 5031439G07Rik, Gm22818, Tbc1d22a, Miox, ENSMUSG00000118456, Arf3, Gm49442, ENSMUSG00000116311, Tamalin, A330009N23Rik, ENSMUSG00000105236, Espl1, Gm49479, Calcoco1, Gm10830, ENSMUSG00000101356, Smim22,
ENSMUSG00000087168, Abat, Tnp2, Rmi2, Gm49960, Ube2l3, Gm49684, Septin5, Map6d1, ENSMUSG00000116913, Dnajb11, Tbccd1, ENSMUSG00000084439, Gm31814, ENSMUSG00000087605, Gm15743, Tfrc, Cstdc4, Csta2, ENSMUSG00000094639, Gm49652, Iqcb1, Dzip3, Cip2a, Zbtb11,
Gm49579, Gm49701, Vgll3, Mir125b-2, ENSMUSG00000102854, Ncam2, Urb1, Gm31641, Sh3bgr, Fndc1, ENSMUSG00000099384, Agpat4, 9330136K24Rik, Zfp945, Rab11fip3, ENSMUSG00000117263, Zfp523, Cmtr1, Gm50455, Phf8l, AA388235, Btnl2, Dxo, Whr1, Gm20547,
Abhd16a, Ly6g5b, D17H6S53E, Gm20522, H2-Q1, H2-Q7, Cdsn, Vars2, H2-T22, Gm6034, Crisp3, Trem5, Treml2, ENSMUSG00000107684, Zfp119b, Ppp4r1, Spdyaos, Gm49923, Rasgrp3, Gm49984, ENSMUSG00000071040, ENSMUSG00000117446, Nrxn1, Gm50089, Gm50079,
Gm26244, Dsc1, Slc39a6, Elp2, ENSMUSG00000089529, ENSMUSG00000118358, Pcdhgb1, Gm8302, ENSMUSG00000118117, Gm50396, Dpysl3, Mcc, A930012L18Rik, Kcnn2, ENSMUSG00000118074, ENSMUSG00000117780, Csnk1g3, Rps14, Camk2a, Slc6a7, Mir6983, Gm50368, ENSMUSG00000088753, Spire1, Rab27b,
Stard6, Mbd1, Setbp1, Gm50404, ENSMUSG00000117718, Gm50189, AI837181, Pola2, Syvn1, ENSMUSG00000083458, Nrxn2, Gm14965, Trmt112, Rcor2, Slc22a26, Ahnak, Zp1, Ms4a6d, ENSMUSG00000117711, Glis3, Asah2, Sgms1os1, Papss2, Lipa, Fgfbp3,
Cyp2c53-ps, Gm16027, Arhgap19, Lbx1, ENSMUSG00000114673, Sorcs1, 1700054A03Rik, Gm50186, Adrb1, Acbd7, ENSMUSG00000085716, ENSMUSG00000102196, Il15ra, Pnpla7, Cysrt1, ENSMUSG00000083043, Qsox2, Med22, Rpl7a, Dync2i2, Kyat1, Ier5l, Fibcd1, Ciz1, Strbp,
Gm27197, Gm28639, Gm13491, Gm13576, Gm38377, Cybrd1, Ola1, Pde1a, Med19, Tmx2, Gm28635, Prg3, Kbtbd4, Ndufs3, Cstpp1, Chst1, ENSMUSG00000085976, Tspan18, ENSMUSG00000085417, Abtb2, ENSMUSG00000083495, Nop10, Meis2, Mapkbp1, Vps39
